microRNA set: chondroitin sulfate proteoglycan binding (GO:0035373)
Species: Mus musculus
Database: miEAA, GO Annotations indirect mature

microRNAs (11):
- mmu-miR-181a-5p
- mmu-miR-124-3p
- mmu-miR-19b-3p
- mmu-miR-466i-5p
- mmu-miR-466d-5p
- mmu-miR-466l-5p
- mmu-miR-143-3p
- mmu-miR-675-3p
- mmu-miR-190a-5p
- mmu-miR-466k
- mmu-miR-340-5p
